# mating

Organism: Sus scrofa
Source: Gene Ontology annotations
Aspect: biological process
Evidence codes: IEA electronic annotation

The pairwise union of individuals for the purpose of sexual reproduction, ultimately resulting in the formation of zygotes.

Genes annotated directly (1):
- IQUB (IQ motif and ubiquitin domain containing): involved in, IEA

Identifier: GO:0007618
Parent terms: is a multi-organism reproductive process; part of sexual reproduction
